GO term: potassium ion transmembrane transporter activity
Species: Pseudomonas aeruginosa PAO1
Database: Gene Ontology annotations
Description: Enables the transfer of potassium ions (K+) from one side of a membrane to the other.
Identifier: GO:0015079
Synonyms: potassium transporter activity
Parent terms: is a metal ion transmembrane transporter activity
Child terms with annotated genes: potassium channel activity (2); P-type potassium transmembrane transporter activity (4); potassium:chloride symporter activity (1); solute:potassium antiporter activity (6)
Aspect: molecular function
Evidence codes: IBA biological aspect of ancestor; IEA electronic annotation

Genes annotated directly (4):
- kup (potassium transport system protein kup): enables, IEA; IBA
- PA5021 (sodium/hydrogen antiporter): enables, IEA
- trkA (potassium transporter inner membrane associated protein): enables, IEA
- trkH (potassium uptake protein TrkH): enables, IBA

Further genes annotated to more specific terms (10):
PA2135, kdpB, kdpC, PA3660, kefB, kdpA, PA1496, kdpF, nhaP, PA3739
